# POLA2

Organism: Homo sapiens
Source: miEAA, miRTarBase mature

microRNAs (60):
hsa-miR-5684, hsa-miR-3171, hsa-miR-192-5p, hsa-miR-4302, hsa-miR-145-3p, hsa-miR-7977, hsa-miR-942-5p, hsa-miR-3622b-5p, hsa-miR-381-3p, hsa-miR-1292-3p, hsa-miR-4789-5p, hsa-miR-3149, hsa-miR-98-3p, hsa-let-7b-3p, hsa-miR-2392, hsa-miR-199b-5p, hsa-miR-6855-3p, hsa-miR-3136-5p, hsa-miR-6849-3p, hsa-miR-297, hsa-miR-1265, hsa-miR-4729, hsa-miR-1-3p, hsa-miR-6862-5p, hsa-miR-300,
hsa-miR-199a-5p, hsa-miR-508-5p, hsa-miR-6857-3p, hsa-miR-4284, hsa-miR-3945, hsa-miR-6730-3p, hsa-miR-24-3p, hsa-miR-3940-3p, hsa-miR-383-3p, hsa-miR-5581-5p, hsa-miR-3117-5p, hsa-miR-675-3p, hsa-miR-4666a-3p, hsa-miR-4513, hsa-miR-215-5p, hsa-miR-7703, hsa-miR-888-3p, hsa-miR-6720-5p, hsa-miR-3605-5p, hsa-miR-6512-3p, hsa-miR-4439, hsa-miR-6820-3p, hsa-miR-1185-2-3p, hsa-miR-4253, hsa-miR-134-5p,
hsa-miR-4252, hsa-let-7a-3p, hsa-miR-4793-3p, hsa-miR-5001-3p, hsa-miR-4297, hsa-miR-1185-1-3p, hsa-miR-3118, hsa-miR-766-3p, hsa-let-7f-1-3p, hsa-let-7f-2-3p
